glutaminyl-tRNAGln biosynthesis via transamidation
Drosophila melanogaster, Gene Ontology annotations

A tRNA aminoacylation process in which glutaminyl-tRNAGln is formed by a tRNA-dependent two-step pathway. In the first step a non-discriminating glutamyl-tRNAGlx synthetase generates the misacylated L-glutamyl-tRNAGln species, and in the second step it is amidated to the correctly charged L-glutaminyl-tRNAGln by a glutamyl-tRNAGln amidotransferase.

Identifier: GO:0070681
Parent terms: is a tRNA aminoacylation
Aspect: biological process
Evidence codes: IBA biological aspect of ancestor; IEA electronic annotation; ISS sequence or structural similarity

Genes annotated directly (3):
- GatA (Glutamyl-tRNA amidotransferase, subunit A): involved in, IBA; IEA; ISS PMID:26761199
- GatC (Glutamyl-tRNA amidotransferase, subunit C): involved in, IBA; IEA; ISS PMID:26761199
- GatB (Glutamyl-tRNA amidotransferase, subunit B): involved in, IBA; IEA; ISS PMID:26761199
